Organism: Homo sapiens
Source: Enrichr library Rare Diseases AutoRIF ARCHS4 Predictions
Set type: genes associated with a disease
Resource: https://amp.pharm.mssm.edu/geneshot/

Genes (200):
ABCA7, ABCC1, ACIN1, ACTR2, ADAR, ADCY7, AKNA, AKT1, ANAPC2, AP5B1, APH1A, ARAP1, ARHGAP27, ARHGAP30, ARHGAP4, ARHGAP45, ARHGEF1, ARHGEF11, ARHGEF18, ARHGEF2, ARRB2, ATP2A3, ATXN2L, ATXN7L3, BAZ2A,
BCL3, BLTP2, CARMIL2, CCAR2, CHST11, CIC, CLASRP, CLCN7, CMTR1, CNOT3, CORO1A, CPSF7, CRTC2, CSK, CSNK1G2, CTDSP1, CYTH1, DCAF15, DDX17, DENND4B, DIAPH1, DNM2, DOCK2, EFHD2, EHBP1L1,
ELF4, ELL, EML3, FAM53B, FBRS, FMNL1, FURIN, GAK, GATAD2A, GMIP, GNAI2, GNB2, GRK2, GRK6, HCK, HCLS1, HDAC7, HELZ2, HIRA, HLA-A, HLA-B, HNRNPL, HNRNPUL1, HTT, IGF2R,
IKZF1, IL17RA, IL4R, INTS1, ISY1-RAB43, KDM2A, KDM5C, KHNYN, KLF13, KMT2B, LAPTM5, LCP1, LENG8, LGALS9, LILRB2, LRCH4, LYN, MAN2B1, MAP3K3, MAPKAPK2, MARK2, MCL1, MGAT1, MLLT6, MOGS,
MSN, MYH9, MYO1G, MYO9B, NADK, NBEAL2, NCKAP1L, NFKB2, NLRC5, NOP9, NUP210, OGFR, PACS1, PACSIN2, PARP10, PBX2, PCNX3, PHRF1, PIK3CD, PIK3R5, PLCB2, PLEKHM2, PNPLA6, POM121, PPP1R18,
PPP1R9B, PPP6R1, PREX1, PRKCD, PRMT2IP, PRRC2A, PTK2B, PTPN6, RAB35, RAPGEF1, RASSF5, RELT, REXO1, RIN3, RPS6KA1, SART1, SBF1, SBNO2, SEC16A, SEPTIN9, SF1, SH3BP1, SIPA1, SMAP2, SMCR8,
SMG5, SP1, SPI1, SRCAP, SRRM2, STAT5A, STAT5B, STAT6, STK40, STXBP2, SUN2, SUPT6H, TAOK2, TAP1, TATDN2, TBC1D2B, TCIRG1, TEP1, TGFB1, THEMIS2, TLN1, TMC6, TMEM127, TMEM259, TNFRSF1B,
TNIP1, TRAPPC10, TRAPPC14, TRIM25, TRRAP, TYK2, U2AF2, UBR4, UBTF, UNC13D, UNC93B1, UPF1, USF2, USP19, VASP, WAS, WDR81, WDTC1, WIPF1, XAB2, XPO6, ZDHHC5, ZNF592, ZNF710, ZNF865

Set: Trisomy 6
